immunodeficiency 81
Xenopus laevis, Alliance of Genome Resources disease annotations

A primary immunodeficiency disease that is characterized by highly variable phenotype that may include both immunodeficiency with recurrent infections, including bacterial and fungal infections, as well as autoimmune features, including autoimmune hemolytic anemia, pancytopenia, thrombocytopenia, and inflammatory bowel disease and that has material basis in homozygous or compound heterozygous mutation in the SLP76 gene on chromosome 5q33.

Identifier: DOID:0061052
Synonyms: IMD81
Parent terms: is a autosomal recessive disease; is a primary immunodeficiency disease
Evidence codes: IEA electronic annotation

Associated genes (1):
- lcp2.L (lymphocyte cytosolic protein 2 L homeolog): implicated via orthology, IEA based on LCP2 (Hsa)
